# TG(20:3(5Z,8Z,11Z)/18:3(9Z,12Z,15Z)/22:1(13Z))

Organism: Homo sapiens
Source: Harmonizome dataset HMDB Metabolites of Enzymes
Set type: metabolite
Association: protein-metabolite associations by manual literature curation
Measurement: association by literature curation

Genes (34):
APOA1 APOA4 APOA5 APOB APOC3 APOE CD36 CEL CES1 CETP CPT1A CPT1B CPT2 DGAT1 DGAT2 LIPA LIPC LIPE LIPF LIPG LPL MGLL MOGAT1 MOGAT2 MOGAT3
MTTP P4HB PLB1 PNLIP PNLIPRP1 PNLIPRP2 PNPLA3 PNPLA4 SLC27A1

Link: http://www.hmdb.ca/metabolites/HMDB51284
